Transcription factor: ZBTB10 (zinc finger and BTB domain containing 10)
Species: Homo sapiens
Database: ChEA3 tissue library, hematopoietic
Content: genes co-expressed with the factor in samples of this tissue

Co-expressed genes (300):
RARRES2P11, ZNF808, RP11-313J2.1, RP11-801G16.2, RASGEF1B, MPHOSPH9, EEF1DP3, AC096921.2, ASB10, CYP2U1, AC024937.2, RNF138P1, EPGN, MICAL2, AC000111.4, HNRNPA1P37, DEFB123, RP11-515C16.7, MPC1L, RP11-379J13.1, RP11-268P4.2, USP24, RP11-548K12.5, FRG2FP, RP4-736I12.1,
XXBAC-B444P24.10, ZNF800, RNF138, AC073135.3, DSE, TUBA5P, TLL1, ZNF234, FUNDC1, CDYL2, RP11-1023L17.1, TRIM24, SHQ1, COX6CP6, TEX47, OR10D5P, HMGB3P4, SEBOX, MTCL3, ST13P14, ECPAS, RP11-1081L13.3, ZNF761, SHPRH, PLAGL1,
AVPR1B, RP11-647O20.1, SMURF2P1, AC079355.1, PRDM4, ZZZ3, OR11H13P, FAM76B, AC009299.5, NAA10, RHOT1P3, RP4-669P10.19, CCS, SLC25A51, ATOH7, YBX1P6, FNDC9, ABTB3, FRG2LP, NR1H3, PPP1R15B, RP11-144C15.2, NDUFS6P1, TCEAL6, MORF4L1P6,
RP11-1267H10.4, RP11-453E17.4, HNRNPA1P36, ZNRF1, BTF3P8, GAPDHP24, H3P36, CYCSP44, CEPT1, OR10AG1, RPL7P17, KYNUP1, MRPL37P1, NLRP2B, SP100, SMIM9, RP11-428G5.4, IL20RB, DOP1B, RNF169, H2ACP1, RP11-20D14.4, TIAM2, GPR82, RP11-77O7.1,
SNRPBP1, COL4A3, GART, SMIM18, EFR3A, MRPS31P5, RP4-595K12.2, SRSF6, BTF3P12, MAPK6P4, FABP9, SNAP23, AIG1P1, LA16C-17H1.3, TEX11, RPSAP40, AMZ1, MRPS33P2, FNDC3A, UGT2B24P, RPS15AP5, SDHAP3, AHSA2P, USP22, IL36B,
ABRAXAS1, PLPP1, TMEM132D, SETP7, MUC20, CCNL1, TAF5, ANKRD13C, GPR171, SAXO1, NPNT, MRPS18C, AMELX, SPTBN1, TRPM8, MTND5P5, MIGA1, HMGB1P18, SMG1P7, CCDC162P, HHIPL2, LRRC1, KLHDC7B, AR, STEAP2,
CKLF-CMTM1, STARD13, FRG2DP, CLEC4C, NFE2L3P1, RP11-294C11.11, SLC9A2, PPP4R3A, UPB1, CSRNP1, SIX4, RP11-468N14.1, AP000361.2, RP3-340H11.2, ZNF211, LUZP1, RCOR3, PABPC1P3, AC008592.3, AC005262.4, PCDHA13, ANKRD18A, HMGN2P46, EGFL6, GOLGA2P5,
RPS15AP34, ANKRD36BP1, RP11-111H13.1, RRN3P1, PHACTR4, KNOP1P4, MGLL, CCDC175, ANKRD36, RAB2A, HMGN2P11, RP11-371E8.4, IL18, TSPAN1, AC104651.3, KLK2, SLC22A16, TPP2, CDK9, NUP54, DSTYK, PIGFP3, RPL36AP10, GS1-304P7.2, KNOP1,
RP11-363H12.1, ZNF30, LRP12, BNIP3P11, CPNE4, UBE2FP2, UBE3A, GP5, SLC4A8, OBI1, PIP5K1A, DCTN2, VN1R31P, RP1-232L24.2, BEND6, RP11-810K23.7, GDF5-AS1, SRPK3, USP9YP6, NOL11, RARRES2P1, TAPT1, RP11-1J11.1, BMP2KL, RBM39,
ARID1B, UIMC1, LRRC8D, RP1-27C22.1, MARVELD3, RP3-461F17.1, SEPTIN14P17, FOLH1, RPL14P5, ACBD6, ACOT9, RPS4XP10, CTC-470C15.1, OSBPL9P1, KLK4, RP11-15J10.8, HMGN2P41, TMEM131L, KLK3, HMGN2P34, RP11-79D8.2, MARCHF7, CEP70, RPL24P7, PEX1,
RP11-763B22.11, EXPH5, RP5-1173P7.1, VPS54, CAAP1, PEX13, ZBTB16, ATP8A1, CARS2, MXD1, CTD-3138B18.4, ZNF879, POTEH, RAD50, ANGEL2, VPS13C, HMGB1P12, RSRC2, SEC14L6, PPP1R2P6, RFTN2, MRPL40P1, RP5-905H7.6, UGT1A3, IFT25,
WDR27, PDSS1P1, RP11-386M24.5, SLC4A4, PRSS40A, RP11-347C12.9, MMP13, THSD7A, ROM1, TRIM45, COBLL1, TMEM178B, PIK3R3, PNMA2, LRRFIP1, RPL21P103, TNK1, TMEM267, LIN54, RPL37P25, LIFR, GRM1, GPC2, VASH2, KLHL1
